Organism: Homo sapiens
Source: miEAA, miRBase Seed family mature

microRNAs (2):
hsa-miR-6891-3p hsa-miR-6072

microRNA set: CCUCAUC
